Gene set: eating disorders
Species: Homo sapiens
Database: Harmonizome dataset GAD Gene-Disease Associations
Set type: disease
Association: gene-disease associations curated from genetic association studies
Measurement: genetic association by data aggregation from genome-wide association and other genetic association studies

Genes (7):
BDNF, COMT, HTR2A, HTR3A, HTR3B, SLC6A4, TPH1
